# SK-N-DZ

Organism: Homo sapiens
Source: Harmonizome dataset Sanger Dependency Map Cancer Cell Line Proteomics
Set type: cell line
Association: gene-cell line associations by differential expression of genes across cell lines
Measurement: protein expression by mass spectrometry

cell line derived from Neuroblastoma Metastasis (Cell Model Passports, SIDM01100)

Higher abundance (98):
ZC3HC1 KAT8 INTS7 DCTN4 VAMP5 MBTD1 HMBOX1 NECAB2 MON2 GPHN RNF7 SRSF9 ARHGAP30 TLE3 NCOA7 ITPR2 DDX1 KIF21A SSBP3 TARDBP ELF1 CFAP20 SMUG1 NARS2 CFDP1
SUGP2 CBX1 SMARCA4 ARR3 TBC1D5 DLGAP4 HNRNPA0 MTCL2 STMN2 XRCC1 CSNK1E KIF2A DHX29 ELAVL4 PCSK6 LIG3 QDPR GTPBP1 IRGQ PQBP1 PFKM PDK1 KCTD12 GRPEL2 MYEF2
RUFY3 PPAT HNRNPH3 PIM1 MED22 YLPM1 ABI2 SMARCD1 EHMT1 CLNS1A SERPINB8 ENO2 CCNT1 SNRNP200 MAD2L2 CTBP2 PPP6R3 OXLD1 RBM12B PODXL2 KIF20A RFFL PDCL KNG1 MPST
NCBP2 EHMT2 MICAL3 DTD1 RSF1 ADAMTS12 CTBP1 IGF2BP1 EIF2B2 POLDIP3 RABL6 ACTR1A MNAT1 POLR2A ATP2B4 WBP11 TUBB3 DDX23 NUMA1 ADNP IRAK2 SMARCA5 TUBA1C

Lower abundance (100):
ABI1, ACAA1, ACTA1, ACTN2, ALG13, ANAPC1, ANTXR2, AP2A1, ARHGAP21, ARL15, B4GALT1, BCAT2, BPIFA1, BSDC1, CALR, CASP2, CCDC9, CD59, CD99, CDC42, CLIC1, COL4A1, COTL1, COX11, DECR1,
DHRS4, DNAAF10, DNAAF5, DPP7, DVL2, ERLEC1, FAM184B, GAMT, GNG4, GSTK1, HAUS1, HDAC4, HLA-A, HLA-DRB3, HNRNPF, HPCAL1, HTATIP2, IFRD2, INIP, IQGAP1, ITCH, ITSN2, KIF18A, KIF1B, LPGAT1,
LRBA, MBNL1, MED10, MED14, MMAA, MPP1, MRPL33, MT-ATP8, MTFMT, NCR3LG1, NDUFA7, NDUFAF5, NDUFB1, NDUFB9, NDUFS4, NELL1, P4HTM, PALM2AKAP2, PDLIM5, PLGRKT, PRKCI, PRMT7, PSMD5, PTPRU, RAB8A,
RARS2, SAR1B, SDF4, SETD1A, SFXN2, SH3BP4, SLC35D3, SLC39A11, SRPRB, SSR1, STX4, TACC1, TM9SF1, TM9SF2, TMEM109, TMEM123, TMEM9, TRMU, TXNDC15, UIMC1, UNK, UVRAG, VPS18, VPS45, YBX3

Link: https://cellmodelpassports.sanger.ac.uk/passports/SIDM01100
